Organism: Homo sapiens
Source: Harmonizome dataset HMDB Metabolites of Enzymes
Set type: metabolite
Association: protein-metabolite associations by manual literature curation
Measurement: association by literature curation

Genes (34):
APOA1, APOA4, APOA5, APOB, APOC3, APOE, CD36, CEL, CES1, CETP, CPT1A, CPT1B, CPT2, DGAT1, DGAT2, LIPA, LIPC, LIPE, LIPF, LIPG, LPL, MGLL, MOGAT1, MOGAT2, MOGAT3,
MTTP, P4HB, PLB1, PNLIP, PNLIPRP1, PNLIPRP2, PNPLA3, PNPLA4, SLC27A1

Gene list: TG(18:1(9Z)/16:1(9Z)/20:3n6)
Link: http://www.hmdb.ca/metabolites/HMDB49869
